Organism: Homo sapiens
Source: Harmonizome dataset Pathway Commons Protein-Protein Interactions
Set type: interacting protein
Association: protein-protein associations from low-throughput or high-throughput protein-protein interaction data
Measurement: association by data aggregation

Genes (22):
ACADVL ALB CDK1 DMAP1 EEF2K EIF4A3 ELAVL1 HMGB3 HNRNPA2B1 HNRNPD MARCHF5 MCTS1 METAP2 NELFB NLRX1 PA2G4 PPP1CB RPL10 UBA52 UBC UBXN1 XRCC4

Set: DENR
density-regulated protein. This gene encodes a protein whose expression was found to increase in cultured cells at high density but not during growth arrest. This gene was also shown to have increased expression in cells overexpressing HER-2/neu proto-oncogene. The protein contains an SUI1 domain. In budding yeast, SUI1 is a translation initiation factor that along with eIF-2 and the initiator tRNA-Met, directs the ribosome to the proper translation start site. Proteins similar to SUI have been found in mammals, insects, and plants. [provided by RefSeq, Jul 2008] (NCBI Entrez Gene Database, 8562)
Link: http://www.ncbi.nlm.nih.gov/gene/8562
